Carboxypeptidase M (CPM)
Therapeutic Target Database, literature-reported target

Gene: CPM
Synonyms: Human carboxypeptidase M
Class: Peptidase
EC number: EC 3.4.17.12
Function: It is believed to play important roles in the control of peptide hormone and growth factor activity at the cell surface, and in the membrane-localized degradation of extracellular proteins. Specifically removes C-terminal basic residues (Arg or Lys) from peptides and proteins.

Drugs by highest clinical status
Investigative: PMID14640538C3 (inhibitor)
